# SUDHL6 HAEMATOPOIETIC AND LYMPHOID TISSUE

Organism: Homo sapiens
Source: Enrichr library Cancer Cell Line Encyclopedia
Set type: genes highly expressed in a cancer cell line relative to other lines
Resource: https://portals.broadinstitute.org/ccle/home

Genes (314):
CDK13, MATN1, ARHGAP25, RUBCNL, CNR1, LOC100287598, GMDS, CYP2C19, TNFRSF13B, LCT, ALOX5, DTX1, DNHD1, WASF2, WDR46, LMO4, HRK, LOC100506762, BMP3, NFKBID, PHTF2, ZNF76, LY86, PDE6B, NLRC3,
CD79A, FAM53B, MS4A1, WDFY4, SPIB, STIM2, KBTBD8, HLA-DRB6, LOC150568, PEX6, GPR34, RGS13, COL4A3, BMF, ATF6B, UBE2J1, HLA-DOB, LOC282997, HCG27, B3GNT7, PRDM2, ELL3, FCRL3, IL10RA, CD38,
LOC100507006, ZNF101, LAX1, EYA3, LOC100129726, HUS1B, FCRLA, TDRD6, GMEB1, WDTC1, CLEC2D, LOC100507616, SIPA1L3, JCHAIN, PRDM15, SIT1, INPP5B, MAPK10, CYBB, LOC100507228, MYADML2, HCK, GCSAM, SHISAL2A, LOC100507266,
LOC286149, IFNLR1, LCK, VNN2, DAXX, LOC283483, NLRC4, CUX2, SAMD12, TLR1, ANKRD44, LOC100505905, UBR5, CRHBP, AQP4, BTLA, CD22, CYTH1, CCDC78, SLC6A16, SEMA4A, TRAV13-1, LOC283624, KCNMB2, KCTD7,
LOC100129195, BLK, WAS, RASAL1, HLA-DQA1, LINC00324, FBXO43, PRTG, FBXO10, SLAMF1, IGHM, DNAJC5B, CD27, KMO, N4BP3, LOC100507194, NAPSB, SS18, CLECL1, VAV2, CHI3L2, NLRP7, SERPINB9, FAM9C, PTPRC,
LOC100506431, ST7-OT4, HCFC1, CD37, BICRAL, AKAP13, IKZF3, ANKRD36BP2, CLDN23, REL, TLR6, IGKC, LINC00487, TLR10, NCOA3, LOC100507013, CCDC110, AICDA, ZNF572, SERPINA9, FCRL5, PRDM10, LOC283693, CCHCR1, DESI2,
NIBAN3, HTRA4, ACY3, ZCCHC7, C6orf89, BTNL9, PKHD1L1, RRH, TAF4B, PRP4K, CETN1, ZNF318, DENND4A, ZBTB2, LOC100130458, TCL1B, CUL3, ZNF385B, SHCBP1L, SLAMF6, CD52, CD72, PBX2, STK4, DKFZp434L192,
FCRL2, DCAF1, OR1J4, LINC02909, RAB3GAP2, LOC100507470, S100Z, TCL1A, RERE, LOC150051, ZPBP2, LTB, LCOR, CXCR5, TAGAP, CD19, FAM81A, SOBP, CD200R1, EEPD1, MIR600HG, GRAP, RNGTT, SP140, LOC100128164,
HS2ST1, ASB2, POLH, AFF2, TXLNB, CARF, HVCN1, IGHD, SLC43A2, TAF8, TLR9, GPR82, IRAG2, ACTR2, RGS18, TNFRSF13C, IRF8, LOC100130872, LOC387723, TNFRSF17, AQP4-AS1, SHLD1, IGKV1D-8, PTAFR, GPLD1,
NAPSA, GNA13, FAM167A-AS1, UGT2B17, PTPRCAP, CCR6, BCL7A, CD79B, SNX22, ASZ1, CUX1, ZFAND4, SLC35D4, RASGEF1B, ZC3H12D, BACH2, SNRNP48, LOC100507391, ITGAL, WEE1, MS4A7, CNR2, TAS2R8, HLA-DPB1, RTKN2,
ADAM20, LOC100505639, GMIP, TRAPPC14, HAVCR2, IKZF2, GPR18, TASOR2, NIN, CPNE5, HLA-DOA, CCDC69, CD83, RHOBTB2, SH2B2, STAP1, JAML, RLN1, SKIC2, HLA-DMB, LOC400958, PYHIN1, CD180, LOC284632, CD80,
CD86, ZNF589, MYO9A, PFDN6, LOC100505657, NCR2, PVRIG, GPR15, GPANK1, S1PR2, STAG3, GUCA1B, RASGRP3, SLC25A27, LOC100288432, FCRL1, IL40, LOC283663, LOC100505549, UBE2R2, ANKRD26, SWAP70, LOC100506351, KATNAL2, LOC100505768,
LINC03040, LOC100506379, RIPOR2, TULP2, VPREB3, DTNBP1, C1orf220, TFEB, ENPP3, CYP39A1, LOC100505622, OR52D1, CBFA2T3, TLK1
